Venturia inaequalis: curated Gene Ontology annotations
Source: UniProt-GOA
Evidence codes: ISS sequence or structural similarity

mitochondrial inner membrane (cellular component, GO:0005743)
- COB (Cytochrome b): located in, ISS
